# pseudoxanthoma elasticum

Organism: Mus musculus
Source: Rat Genome Database disease ontology annotations
Evidence codes: IAGP association of genotype and phenotype; IMP mutant phenotype; ISO sequence orthology

A connective tissue disease that is characterized by the accumulation of deposits of calcium and other minerals in elastic fibers, which are a component of connective tissue, this can result in changes in the skin, eyes, cardiovascular system and gastrointestinal system.

Genes annotated directly (10):
- Abcc2 (ATP-binding cassette, sub-family C member 2): ISO from ClinVar PMID:15870973
- Abcc6 (ATP-binding cassette, sub-family C member 6): IAGP from MouseDO; IMP PMID:16135817; ISO from OMIM; 9 more | susceptibility, ISO PMID:10835643
- Cat (catalase): onset, ISO PMID:17693525
- Eln (elastin): ISO PMID:1936214; ISO PMID:7524808
- Gpx1 (glutathione peroxidase 1): onset, ISO PMID:17693525
- Mmp2 (matrix metallopeptidase 2): ISO PMID:20541540
- Sod2 (superoxide dismutase 2, mitochondrial): onset, ISO PMID:17693525
- Vegfa (vascular endothelial growth factor A): susceptibility, ISO PMID:19483196
- Xylt1 (xylosyltransferase 1): ISO from CTD; ISO from OMIM; ISO from ClinVar PMID:25741868
- Xylt2 (xylosyltransferase II): ISO from OMIM; ISO from CTD PMID:16571645; ISO from ClinVar PMID:25741868

Shown not to apply (1):
- Abcc6 : no association, ISO PMID:16835894

Further genes annotated to more specific terms (1):
- Ggcx (gamma-glutamyl carboxylase)

Identifier: DOID:2738
Synonyms: Groenblad-Strandberg syndrome; Gronblad Strandberg Syndrome; Incomplete Pseudoxanthoma Elasticum; PXE
Parent terms: is a autosomal recessive disease; is a vascular hemostatic disease; is a connective tissue disease; is a Skin Abnormalities; is a Genetic Skin Diseases
Child terms with annotated genes: Pseudoxanthoma Elasticum-Like Disorder with Multiple Coagulation Factor Deficiency (1); Pseudoxanthoma Elasticum, Heterozygous (1)
